Organism: Candida albicans SC5314
Source: Gene Ontology annotations
Aspect: biological process
Evidence codes: IEA electronic annotation

Genes annotated directly (1):
- CAALFM_C403700WA (uncharacterized protein): acts upstream of or within, IEA

GO term: asparagine transmembrane import into vacuole
The directed movement of asparagine into the vacuole across the vacuolar membrane.
Identifier: GO:1990591
Parent terms: is a amino acid transmembrane import into vacuole; is a asparagine transmembrane transport
